# LFY (floral meristem identity control protein LEAFY (LFY)) (part 1 of 5)

Organism: Arabidopsis thaliana
Source: UniBind robust binding sites
Method: ChIP-seq peaks with a well-placed motif match, within 1000 bases of a transcription start site

Genes with a site, most supported first (12765):
AT1G01490, SR30, AT1G09150, TIF3H1, AT1G10850, AT1G13360, UTR3, TLP8, AT1G16080, UBP15, CAT8, RBL12, AT1G19840, AT1G24160, AT1G25320, BBX15, AT1G27110, AT1G27470, AT1G27480, AT1G31130, GOA, AT1G32530, AT1G55690, AT1G55700, BCA6,
RLP9, AT1G08587, RBOH F, AP1, TPS8, AT1G70590, AT1G70944, AT1G71710, AT1G09363, AT1G73020, VPS46.2, AT1G09697, AT1G77640, AT1G78880, AT1G78890, PTR4, NRP1, MIR398a, AT2G12461, AT2G12462, FUT5, AT2G17990, AT2G07245, NDL3, AT2G21300,
TPPE, AT2G22280, RABH1d, AT2G26520, AT2G27520, AT2G30150, LSH3, AT2G35900, AT2G36300, FACE2, AT2G08935, BOP2, AT2G42970, AT2G42975, AT2G45060, AT2G09765, HYP1, SAMDC, LSH2, AT3G01775, AT3G01765, AT3G07760, AAC1, AT3G08810, AT3G09595,
RVE8, HAC5, GRF5, AT3G14880, AT3G19184, AT3G03915, AT3G19870, CPK9, AT3G22920, IDL1, GTE8, AT3G27330, AT3G27340, SUS4, AT3G44100, ftsh7, KICP-02, TMT3, AT3G51500, AT3G51640, AT3G51720, AT3G52220, AT3G52230, AT3G52470, AT3G53680,
AGF2, GIS, AT3G59440, AT3G59470, AT3G09485, TKL, AT4G00305, AT4G03555, RH39, AT4G05815, AT4G10750, AT4G11355, RHA1B, RHA1A, AT4G12090, AT4G12700, OPT3, G2484-1, TIP2;2, AT4G17650, AT4G21870, AT4G21880, sks4, AT4G24025, AT4G24026,
AT4G24030, TRE1, SLAH2, AT4G27980, HAE, AT4G30490, AT4G30500, AT4G31140, AT4G31875, AT4G32120, STY2, HAM4, MEE69, AT4G39170, CYP96A9, AT4G40030, SCAR4, PYL5, AT5G08450, AT5G08460, AGP15, TUB6, CRN, AT5G15220, AT5G02345,
GASA4, AGG3, AT5G24130, CYP714A1, LSH1, AT5G28491, AT5G41380, AT5G06545, FLS6, MYB111, AT5G50740, AT5G51110, PABN1, UBC10, AT5G53310, AT5G54450, AT5G08605, NAC099, ftsh9, AT5G08960, AT5G60630, SLK2, BAG2, AT5G62140, ALDH12A1,
UBC3, PROPEP3, AT5G64910, MAF4, AT5G09365, AT5G66330, AT5G66335, AT5G66340, ATAF1, AT1G04043, AT1G02180, AT1G02190, AT1G02475, AT1G02480, AT1G02490, AT1G02740, AT1G02750, AT1G03200, AT1G04177, AT1G03240, AT1G03290, NET3A, GRXS13, YUC9, AT1G04253,
RPS15, AT1G04337, BT3, POM1, AT1G05860, AT1G06002, AT1G06070, AT1G06200, AT1G06210, AT1G06420, AT1G06590, AT1G06610, AT1G06620, AT1G06890, AT1G07280, GONST2, AT1G07380, RLP1, AT1G07450, AT1G07460, AT1G07520, TRFL2, AT1G04607, PLL5, AT1G08240,
TIL1, PSAO, AT1G08390, ERD6, AT1G09130, AT1G09176, SARA1A, GolS3, AT1G09500, RAS1, AT1G09980, AT1G10090, MPK1, AT1G10280, AT1G04827, AT1G10865, AT1G11362, AT1G11700, AT1G13000, AT1G13010, AFP2, AT1G13930, AT1G14315, SAC52, AT1G05083,
IQD28, UBC1, MIOX1, AT1G14560, AT1G14630, TTA1, QSOX1, AT1G15320, AT1G15330, IAA5, AT1G15590, MC8, AT1G16430, UP6, AT1G16740, AT1G05297, ICR1, AT1G17145, AT1G17147, RLP3, AHA10, JAZ5, AT1G17430, NOF1, GER2,
RABA6b, AT1G18360, BEE1, MAML-4, AT1G18820, AT1G18830, AT1G05473, JAZ1, AT1G19376, AT1G19380, AT1G19660, AT1G19860, IGMT1, MIR5999, AT1G05633, IGMT4, AT1G21326, AT1G05653, SCL1, AT1G21590, AT1G21680, AT1G21920, AT1G22810, AT1G22830, HIPP22,
AT1G23000, AT1G05787, AT1G23110, AT1G23120, RSZ21, AT1G24140, AT1G05863, AT1G24265, AT1G24600, ZFP7, AT1G25375, NDT2, AT1G25570, AT1G27330, GUT2, APT1, AT1G27752, ATCSA-1, AT1G27921, SRD2, AT1G28600, AT1G28610, AT1G29270, SAUR63, CAB3,
CAB2, AT1G29980, AT1G30320, AT1G30440, RUB1, AT1G31410, FEI1, MYC2, GBSS1, NAC014, AT1G33265, AT1G33430, AT1G33600, IP5PI, AT1G35150, GF14 PHI, MCT1, TLL1, RD21A, AT1G47395, DHNAT1, AT1G48740, MIR157d, AT1G48970, AT1G48980,
TOM6, AT1G49420, AT1G49750, AT1G50160, SIRB, ERF3, CPK33, AT1G51310, Y14, AT1G52191, RABG3d, AT1G52790, AT1G52800, AT1G53025, DRP5A, SPL4, AT1G53366, AT1G53370, MUM4, MPK18, AT1G07947, BRX-LIKE3, AT1G55070, AT1G55210, AT1G55340,
AT1G55760, AT1G55960, AT1G08093, AT1G08097, AT1G08107, AT1G08113, AT1G08117, AT1G56233, PP2-B13, PP2-B14, JAX1, CRR28, AT1G59780, AT1G59960, AT1G59970, AT1G62010, AT1G08497, AT1G63290, IMP4, AT1G63790, UBC5, AT1G63840, AT1G63880, DAL1, AT1G64180,
AT1G64420, AT1G64430, AT1G64580, APO1, Hrd1B, AT1G65510, AT1G65830, MIR5014a, AT1G66190, AT1G08883, TRM22, AT1G67410, PSBY, AT1G67855, AT1G67856, AT1G08963, AT1G67950, AT1G68360, AT1G68500, LBD42, AT1G68585, RTFL15, AT1G09017, AT1G68877, bZIP,
AT1G69330, AT1G69340, AT1G69420, AT1G09097, AT1G69800, AT1G09173, AT1G09177, AT1G70420, CRK2, MIR858a, MYBL2, AT1G71370, AT1G71520, AT1G09297, AT1G72070, AT1G72200, AT1G72210, PSY1R, AT1G72480, AT1G73230, AT1G73390, CDKD1;1, BEE3, AT1G73940, AT1G74060,
AT1G74088, AT1G74460, AT1G74470, AT1G74940, AT1G09573, GH9B7, AT1G76020, VAB1, CYCB2;4, FRS4, HMG1, AT1G09633, AT1G76590, AT1G76994, NAC032, PDIL1-2, LACS9, AT1G09737, AT1G77620, LYM3, AT1G77790, AUF1, TPR12, AT1G09803, GRF2,
RHM1, MSL6, AT1G78820, AT1G78990, AT1G79420, AT1G79630, AT1G80280, AT1G80290, AT1G80380, WRKY40, PLMT, AT1G80865, APG2, ORC4, AT2G03895, RHA2B, AT2G01260, GAD4, AT2G02400, AT2G02410, GSTF3, AT2G04435, U2.10b/12, AT2G03240, AT2G04505,
AT2G03690, AT2G03700, AT2G04555, SEP4, AT2G03980, OPR3, AT2G11270, AT2G14460, AGP9, THY-1, AT2G16380, AT2G06765, AT2G16750, AT2G17060, AT2G17150, AT2G17160, AT2G17660, AT2G17670, AT2G18340, AT2G18400, AT2G18410, AT2G18560, AT2G19090, AT2G19120, SLP3,
AT2G19790, RPN1A, AT2G20790, AT2G21120, XK-1, APL4, RKP, AT2G22426, AGP17, AT2G24040, AT2G24240, ENODL14, AT2G25260, AT2G25460, AT2G25625, AT2G25920, AR781, PLA2A, AT2G27830, AT2G28660, AT2G08305, AT2G29290, AT2G29340, AT2G29500, AT2G29510,
AT2G29628, THIC, PHT4;1, ASA2, ELF4-L1, WRKY25, PSBW, GSTF9, AT2G31005, AT2G31010, EMB2785, PARP1, AT2G31335, emb1381, AT2G31390, OFP16, SUMO5, PAP13, AT2G32970, AT2G33435, AT2G33510, AT2G33855, AT2G34050, AT2G34060, AT2G08665,
LHB1B2, LHB1B1, AT2G35585, OWL1, AT2G36810, AT2G37070, AT2G37240, ADK, AT2G37580, AT2G08890, AT2G37910, CXIP2, EULS3, AT2G39240, TRM18, ACR9, AT2G39870, AT2G40020, ASG8, EXPA8, BZIP17, BHLH100, AT2G42040, AT2G42110, AT2G42180,
AT2G42190, GRF9, AT2G09405, PAR1, AT2G43240, AT2G43260, AT2G43320, INT1, AT2G43390, ETFQO, AT2G43870, AT2G44060, AT2G09530, TPK2, AT2G44770, AT2G45290, AT2G09655, CPFTSY, TRM13, BPS2, LCBK2, AT2G46200, AT2G46220, DUF4, AT2G46850,
AT2G47210, WRKY23, AT3G01130, AT3G01142, AT3G01260, AT3G01490, AT3G01516, AT3G01690, AT3G01880, AT3G01890, TBL20, MEE31, AT3G01195, VTC4, GASA5, AT3G02890, RPA32B, AT3G02930, AT3G03440, DAN1, IAA16, ERCC1, RALFL22, AT3G05545, AT3G05700,
SYP43, AT3G01795, AT3G06150, AT3G06160, AT3G06280, A/N-InvC, AT3G06520, RWA2, AT3G66654, AT3G06890, AT3G01905, AT3G06950, AT3G07000, AT3G07350, AT3G07400, p24beta2, AT3G02045, PK1, AT3G08980, AT3G02205, AT3G09440, AT3G09470, CCR1, AT3G09980, AT3G02265,
PUM4, SDP6, NAC052, APEM9, AT3G10720, AT3G10840, AT3G10845, AT3G10970, AT3G10974, ANT1, FAD2, AT3G12150, AT3G12840, AT3G02605, BRG3, AT3G13040, SCL30A, AT3G13580, RHD3, AT3G13880, EXO70D3, FLU, AT3G14120, CYP72A11, CYP72A15,
AT3G15440, AT3G15450, AT3G15480, PSAH-1, AT3G16510, AT3G03345, AT3G17680, CNGC19, AT3G17830, AT3G17850, ASPG1, AT3G19010, AT3G19030, AT3G19390, AT3G20010, ERF7, AT3G20390, UBP14, AT3G20650, AT3G20655, AT3G20710, AT3G20720, JMJD5, DOF2, AT3G21300,
AT3G21310, AT3G21320, AT3G21400, AT3G21405, ELIP1, AT3G23170, AT3G04405, ESE1, AT3G04595, GAE6, AT3G24180, AT3G24190, AT3G24518, HSFC1, AGC2-1, AT3G25700, AT3G25880, RGS1, AT3G26110, AT3G26115, UKL2, AT3G27200, SDH2-1, AT3G27540, AT3G27770,
KLCR2, AT3G28040, UMAMIT46, CSLC04, AT3G28690, ABCB19, NAC3, UGD2, AFP3, AT3G30165, AT3G30300, AT3G30305, AT3G30345, AT3G06355, AT3G41979, AL3, DCL3, AT3G44380, AT3G45955, EXLA3, ADF2, AT3G46585, UGT76E12, AT3G46666, AT3G46668,
PLC9, AT3G47250, ASN1, AT3G47341, AT3G47800, AT3G47830, WNK3, NF-YC1, AT3G49420, SR34a, AT3G49490, HEC2, AT3G08115, BEH1, AT3G50790, AT3G50800, AT3G51440, LTP12, AT3G51642, AT3G51644, AT3G51650, AT3G52285, IQD3, AT3G52620, AT3G52630,
AT3G53470, HCEF1, AT3G08465, AT3G08460, AT3G55290, RTFL7, AT3G55860, U5.1b, SUE4, PRA1.B1, AT3G56120, AT3G56130, AT3G56200, AT3G56390, AT3G08805, SIP2;1, PIP5K4, AT3G57020, BOP1, AT3G57370, AT3G57450, AT3G57470, AT3G57490, AT3G57810, SCE1,
AT3G57930, AT3G57940, AT3G58670, MBF1B, AT3G58720, AT3G59415, AT3G59630, AT3G59640, BGLU27, BGLU16, AT3G60415, CDS5, TTN1, AT3G60750, AT3G61160, LCR53, AT3G61180, MYB17, AT3G61520, AT3G62140, AT3G62470, AT3G62528, AT3G62530, AT3G09825, AT3G09835,
AT3G62615, ATL5, AT3G62695, AT3G09875, AUD1, AT3G63480, EMB3126, AT4G03585, ANTR2, BAM2, NAD-ME2, AT4G00580, AT4G03665, AT4G00695, CPL3, GT72B1, ADNT1, GBF2, AT4G01130, AT4G01270, MPK4, AT4G01730, AT4G02320, PMS1, AT4G02465,
AT4G02800, AT4G02880, AT4G04305, SYP123, AT4G04505, AT4G03420, TPC1, FIB, AT4G04614, AT4G05030, AT4G05040, AT4G05045, U49.1, AT4G05055, MYB74, AT4G08250, SAH7, ARGAH2, CRY1, FBH2, AT4G09890, AT4G10130, AT4G10140, TBL23, BTI2,
AT4G11405, AT4G11521, CRK34, ATCSLA15, AMT1;1, AT4G13540, AT4G14530, NF-YB3, AT4G14600, AT4G14740, BAM5, ATB' GAMMA, AT4G15430, AT4G15450, UMAMIT38, AT4G15545, AT4G15830, AT4G15840, AT4G15960, AT4G16140, AT4G16155, ATOEP16-2, FCA, SVR7, PLA-I{beta]2,
AT4G17070, AT4G06695, AT4G06705, AT4G17390, AT4G17410, AT4G06745, AT4G17840, AT4G17960, SSP4b, AT4G18150, AT4G18230, SS4, MRH1, AT4G18660, RABA1d, BEH3, AT4G19070, AT4G06885, AT4G19420, MORF1, AT4G20030, AT4G20810, AT4G21060, FBS2, AT4G21515,
AT4G21910, ORP2A, AT4G22860, FZR2, CRK16, CRK21, CRK22, AT4G23620, BTI1, AT4G07180, AT4G07185, GH9A3, AT4G24265, AT4G24975, AT4G25170, QWRF7, HSP23.6-MITO, AT4G25210, GA20OX1, SLK1, ACYB-2, AT4G25580, ABCB2, PEP, HTA2,
RD26, AT4G27740, AT4G07925, AT4G28020, TET7, AT4G28085, AT4G07985, AT4G28100, ULT1, AT4G28230, ABCB24, AT4G08205, AT4G29700, NFC5, LCR19, AT4G30100, MIR5634, AT4G30750, AT4G30760, AT4G31340, GLDP1, AT4G33080, APM1, AT4G33100, BAK1,
AT4G33440, AT4G33625, EX1, PAB2, AT4G35380, CYCB2;2, DAZ3, STY17, AT4G09385, AT4G36770, AT4G09415, AT4G09445, MEE59, AT4G09515, ACA2, AT4G09675, ROC1, AT4G38810, AT4G38905, NST-K1, AT4G39420, AT4G39470, PnsL4, AT5G01010, AT5G01015,
AT5G01017, AT5G00735, AT5G00740, mSFC1, AT5G01420, AIRP2, OFP1, AT5G02090, AT5G00845, AT5G02420, AT5G02530, AT5G02670, AT5G02680, PRR7, AT5G02815, RHL2, AT5G02960, AT5G02970, AT5G03380, AT5G03390, EXO70A1, NCS1, AT5G03660, AT5G03705, AT5G03710,
SYTC, AT5G04238, ELF6, SIR, AT5G05085, CEV1, AT5G05180, AT5G05250, EXPA2, AT5G05965, AT5G01155, AT5G01165, AT5G01195, AT5G06165, AT5G01375, AT5G07230, IQD24, BON2, AT5G07740, AT5G07760, MIR162a, NF-YB12, ATSTE14B, AT5G08340, AT5G08415,
AT5G08420, AT5G08580, SNRK2.1, NDC1, AT5G08750, ACT7, AT5G10020, AT5G10990, MYB3R-4, EMF1, AT5G11620, NOXY2, AT5G11650, TIM17-3, NDL2, AT5G11880, AT5G11900, AT5G12410, AT5G12930, GUN5, PDAT, AT5G13920, AT5G14210, HEMG2, BET9,
AT5G14275, AT5G02205, PHB5, AT5G14330, AT5G15060, AT5G15070, TDP1, AT5G15175, DND1, AT5G15620, AT5G15750, AT5G16730, AT5G17820, AT5G18190, AT5G18200, SPL7, AT5G02945, AT5G02955, TBL11, HBP5, SPX1, AT5G20190, AT5G03185, COPT5, AT5G20660,
AT5G03255, CRR42, AT5G03295, AT5G21080, AT5G21090, AT5G03395, MYB37, AT5G23100, SCPL34, AT5G23700, AT5G23890, AT5G24355, IRE1-1, AT5G24460, COL4, AT5G03945, AT5G25240, IAA28, AT5G04225, AT5G26280, AT5G26850, SYP41, AT5G26990, AT5G04425, AT5G27715,
emb1644, AT5G27889, AT5G04595, AT5G04605, AT5G28040, AN3, MIR396b, AT5G35690, AT5G35695, GSL09, AT5G05465, AT5G37270, TSBtype2, PMAT1, AT5G39080, PRE1, UMAMIT40, AT5G40250, AT5G06035, MIR866, AT5G40500, AT5G40540, SYN2, AT5G41100, AT5G41400,
BTI3, AT5G42440, HB27, AT5G06525, APS4, AT5G43830, AT5G44063, ABCI21, FLA13, TUB4, AT5G44450, AT5G44566, AT5G44570, AT5G45170, AT5G45950, AT5G46380, AT5G46390, AT5G46910, ERF5, AT5G07005, AT5G47380, AT5G47420, AT5G47550, AT5G07015, AT5G47635,
NF-YB2, FRA1, AT5G47830, AMK2, RBOHD, OBE2, AT5G48175, AT5G48655, AT5G49280, AT5G49350, AT5G49410, U4.3p, U1.13p, AT5G49560, MAB1, UBC27, AT5G51280, EXL3, PBS2, PGM, AT5G51830, AT5G51900, AT5G51910, AT5G51915, AT5G51980,
AT5G52420, BETA-OHASE 2, AT5G52580, AT5G53500, AT5G53710, AT5G53720, AT5G54020, MAMI, G18F, VTC5, AT5G55210, AT5G55220, AT5G56260, AT5G56670, SYNC1, AT5G56880, AT5G57000, AT5G57080, EIR1, AT5G57120, AT5G57567, AT5G57570, AT5G57580, AT5G08725, CIPK21,
AT5G57640, AT5G57720, CER3, TIL, AT5G58090, AT5G58100, DDB2, cPT4, TRP1, MIR172e, RTFL5, AT5G59662, AT5G59680, AT5G59732, TMO6, AT5G08975, TCP5, AT5G61610, GUT1, ML1, AT5G09035, ERL1, AT5G09070, AT5G62950, emb2746,
NF-YC4, AT5G63480, AT5G09165, AT5G63490, AT5G63500, GAMMA CAL1, AT5G63620, ARI13, NAC102, PP7, VPS20.1, AT5G64120, AT5G64855, ACX2, AT5G65120, AGP7, AT5G65470, AT5G65490, AT5G65495, AT5G09405, AT5G09465, AT5G09545, MLO10, AT5G09565, AT5G66052,
AT5G66053, AT5G66310, LPPepsilon2, AT5G66540, AT5G66580, AT5G66590, AT5G09665, AT5G09695, IDD1, MAPKKK5, AT5G09785, SNRK2.3, HEC1, NRAMP4, BT4, AT5G67488, AT5G67490, AT1G01170, AT1G04013, AT1G01240, AT1G01310, AT1G01320, AT1G01335, TBL25, LEA14,
BPS1, PIP1C, AT1G01670, AT1G04063, PEX11C, AT1G01830, AT1G01980, GAE2, AT1G02020, AT1G02060, SPL8, CER1, GL22, NIMIN1, CLPP5, AT1G02590, AT1G02600, TPK1, AT1G02890, AT1G02960, AT1G03030, AT1G03070, MCCA, AT1G03100, AT1G03103,
FZL, AT1G04167, AT1G03260, AT1G03270, ATDUF1, DBE1, AT1G03560, AT1G03570, PSB27, TPX2, AT1G03820, FLA9, ABCI19, PCS2, AT1G04000, SHY2, AT1G04500, TPR4, AT1G04540, AO4, MEE4, EMB1687, AT1G04780, AT1G04790, PRMT10,
AT1G04960, AT1G04970, AT1G04990, EFE, GTF2H2, AT1G05070, AT1G05080, AT1G05150, AT1G05350, KMS2, AT1G05450, UGT75B2, CALS1, AT1G05710, RTM1, DGL, CAT9, AT1G05970, AT1G05980, AT1G05990, AT1G06000, AT1G06090, EMB1444, AT1G04453, TPS7,
AT1G06480, CalS7, AT1G06550, AT1G06560, AT1G04493, AT1G04497, AT1G06700, AT1G06790, PLA-I{gamma}1, bZIP52, AT1G06980, AT1G07100, NDA1, AT1G04583, AT1G07473, AT1G07476, AT1G07500, ftsh10, AT1G04593, AT1G07580, DSI-1VOC, AT1G07660, RAD51D, AT1G07747, ECA1,
AT1G07870, AT1G07885, APX1, LIG1, AT1G08170, AT1G08270, AT1G08280, NVL, SIG2, PS1, AT1G08710, emb2411, AT1G08845, PP2-B15, AT1G09200, CRT1b, AT1G09690, ECT11, PUR2, PUP16, AT1G09870, SUT4, AT1G04753, BCAT-2, AT1G10150,
WLIM1, AT1G10225, CPISCA, emb2004, PRIN2, AT1G10580, AT1G10585, PRS3, AT1G04817, AT1G10747, EMB3103, AT1G10980, MLO4, AT1G11010, AT1G11020, AT1G04837, AT1G11210, STP1, AT1G11320, AT1G11360, XTH8, AT1G11630, AT1G11640, RBP45B, AT1G04863,
CYP51G1, AT1G11780, AT1G11820, GLX1, AT1G11860, APA1, AT1G11915, AT1G11930, AT1G12000, AT1G12440, AT1G12450, AT1G12490, AT1G12510, AT1G12590, LPLAT1, AT1G12650, DET3, ERF1-2, CYP86C3, DIS1, RAV1, AT1G13310, AT1G05013, AT1G13448, AT1G13570,
AT1G13640, AT1G13830, AT1G05037, ELF5A-1, AT1G05043, AT1G14010, UCP3, PnsL2, AT1G14230, AT1G14260, AT1G14330, AT1G14490, AT1G14500, AT1G05103, AT1G05107, TWN2, AT1G14640, AT1G14650, DL1C, HMGA, GAI, AT1G05137, AT1G15002, AT1G05147, GAT1_2.1,
AT1G15060, LPP2, AT1G15290, AT1G05163, AT1G15405, AT1G15410, ECB2, MGT2, AT1G16020, WAKL4, RAD23A, AT1G16500, AT1G16570, REV7, SR45, AT1G05247, AT1G16635, AT1G16640, AT1G16870, ACR11, RABA1b, AT1G16930, AT1G17090, HBP1, HAB2,
GLYR2, PEPC1, CSTF77, AT1G05353, EGY3, ATMPK8, AT1G18160, AT1G18310, AT1G18320, SLP2, MYB51, PDCB3, AT1G18660, ICS2, AT1G18900, AT1G18940, AT1G19020, AT1G19025, AT1G19110, AT1G19310, AT1G19330, AT1G19340, AT1G19373, AT1G19490, AT1G19540,
DHAR1, GAMMA CA1, ABCI14, iqd32, AT1G19880, MGH3, HVA22H, AT1G20270, AT1G20280, AT1G20380, AT1G20430, AT1G20460, AT1G20480, CAT3, AT1G20770, SAUL1, AT1G20890, CDKB2;2, SPL14, AT1G05623, AT1G05663, AT1G05667, U6atac2, emb2170, AT1G21395,
AT1G21540, SECA2, AT1G05683, AT1G21651, AT1G21695, DREB26, AT1G22060, AT1G22100, AT1G22120, AT1G05727, AT1G22180, AT1G22430, MYB3, AT1G22690, RABG3B, AT1G22960, AT1G23050, AT1G23052, AT1G23220, GGT1, MENG, AOR, AT1G23750, AT1G23890, GAMMA-ADAPTIN 1,
ARL1, IAR4, AT1G24575, AT1G24577, AT1G25230, AT1G25275, AT1G25277, AT1G25390, PFT1, AT1G25550, AT1G05973, AT1G26090, PERK10, AT1G26190, SP1L1, CLE9, AT1G26620, AT1G06017, AT1G26740, AT1G26750, AT1G26850, AT1G26930, AT1G27030, AT1G27100, GSTU14,
AT1G27150, AT1G27350, SPL10, AT1G27385, AT1G27640, ATU2AF35A, PUB45, GH3.17, AT1G28280, AT1G28310, DEG15, RLP4, AT1G28715, AT1G28760, AT1G28920, AT1G29070, ERD2, COR314-TM2, SAUR68, AT1G06297, AT1G06303, GA2OX2, PDH-E1 BETA, AT1G30130, TCP24,
ABCC12, AT1G06337, AT1G30475, DRT111, NF-YA7, AT1G30580, AT1G30600, EMB2279, AT1G30630, AT1G30640, AT1G30680, JMJ18, PUP4, AT1G30870, GlcNAc1pUT1, AK-HSDH I, AT1G31243, AT1G31540, TRM9, AT1G31620, ROPGEF14, AT1G31730, AT1G31790, CYP97A3, AT1G06453,
AT1G31835, AT1G31840, AT1G06487, AT1G31960, STRS1, PRK, RCD1, TOM2A, PKp3, NAC011, AT1G06607, AT1G33030, NACA5, AT1G33050, AT1G33055, AT1G33110, AT1G33250, AT1G33610, CYP76C5, OHP2, SERK2, AT1G34360, PHI-1, AT1G35220, HOS10,
AT1G35516, CINV1, AT1G42480, GAPB, AT1G07233, AT1G44835, AT1G47130, AT1G47400, RBP47C, PEX11A, DPMS3, AT1G48280, AT1G48355, AT1G48360, AT1G07497, PMEAMT, AMSH1, NUC-L1, AT1G48960, AT1G07513, AT1G07523, AT1G49170, ATPI4K ALPHA, AT1G49450, ELP2,
ICK5, AT1G49730, AT1G50020, AT1G50290, AT1G50450, HKL1, AT1G50590, AT1G07657, AT1G50650, AT1G07673, AT1G50730, HTA10, bHLH115, AT1G07733, AT1G07737, AT1G51402, AT1G51400, AT1G51405, AT1G51520, AT1G51550, AT1G51620, EXO70G2, AT1G51650, MKK4, 4CL1,
AT1G51790, AT1G51805, AT1G07773, IAA18, AT1G52420, AT1G52615, AT1G52618, LysoPL2, AT1G52780, NAC019, AT1G07843, AT1G52905, GPCR, AT1G52930, MIR156i, AT1G53380, GLY3, AT1G53625, SRF6, AT1G54070, AT1G54120, AT1G54217, AT1G54385, NEK1, AT1G54520,
ATG18H, AT1G54740, AT1G54820, AXR4, AT1G55207, AT1G55450, AT1G55460, AT1G55535, LNO1, AT1G55546, AT1G55590, MIR158b, BRL1, AT1G08063, AT1G55915, NAC1, AT1G56080, AT1G56085, AT1G56165, NF-YC2, SAR1B, CRT1a, TPR5, PBG1, AT1G56500,
AT1G56553, GolS2, AT1G57660, AT1G57850, PUP18, ATP-PRT1, MSL3, EMB1674, AT1G58242, SAB, RXW8, ZCF37, AT1G59660, GSTU15, AT1G08267, CCB4, AT1G60080, BGLU4, AT1G60160, PUB19, ARPC3, AT1G60505, AT1G60770, MIR5022, MIR4227,
HAP13, TBL2, AT1G60900, SCRL5, NAC025, AT1G61200, DWA3, BRD4, AT1G08377, AT1G61350, AT1G61400, AT1G61900, STM, AT1G62420, AT1G08543, AT1G62590, AT1G62600, AT1G62660, ACS10, AT1G63080, MIR5652, AT1G63130, AT1G63300, AT1G63390, AT1G63400,
AT1G63580, AT1G63610, AT1G63820, AT1G63830, AT1G63850, AT1G08643, AT1G63855, MDAR6, MAKR2, CHX16, AT1G64190, AT1G64195, AT1G08673, AT1G64405, AT1G64455, AT1G64450, AT1G64563, DUO3, CP5, AT1G64850, SIGA, GTG1, AT1G65000, AT1G08747, AT1G65230,
AT1G65370, CLV2, ARI8, AT1G65500, KOR2, SMP1, AT1G65820, AT1G66070, CMPG1, AT1G66250, AT1G66330, AT1G08843, MIR163, LIG6, AT1G66820, AT1G66940, TCP1, AT1G67310, AT1G67350, LOX6, AT1G67680, AT1G67690, AT1G08953, AT1G67720, AT1G67900,
HPR, AT1G68160, AT1G68238, AT1G08973, AT1G68300, AE7, AT1G68440, JAG, CRF10, AT1G68670, TADA, MGP3, AT1G69000, BIM2, AT1G09047, SP1L2, AFP1, RPK1, AT1G69360, AT1G69480, AT1G69485, CYP704B1, AT1G69570, TCP15, ATHB13,
NRT1.7, AT1G69890, AT1G09133, AT1G70040, AT1G70050, AT1G70185, AT1G70190, AT1G70200, TBL27, AT1G70480, CRK3, MIR777, AT1G70650, TIFY7, PGM2, MLP34, CLE17, AT1G70985, AT1G70990, AT1G71080, AT1G71090, AT1G71150, SAG18, CK1, AT1G71730,
AT1G71740, AT1G71780, CPB, AT1G71828, SERK1, AT1G72240, ERO1, AT1G72430, AT1G72500, ELF4-L2, AT1G09333, TRFL6, AT1G09337, NF-YA3, AT1G09343, AT1G72920, BGAL17, PYL3, AT1G73340, SUS6, AT1G73380, NUDT21, AT1G09393, AT1G73600, AT1G09407,
AT1G73710, AT1G73740, AT1G73920, AT1G73980, SPPA, DPMS2, AT1G74350, GASA6, IQD31, TRZ1, AT1G74770, AT1G74780, AT1G74800, PTAC2, AT1G74860, FAB1, AT1G75170, DHAR2, AT1G75280, AT1G75295, UBC16, AT1G75490, AT1G75590, AT1G75650, XRN3,
AT1G75960, AT1G76120, AMY2, sks5, AT1G76185, AT1G09613, AT1G76230, AT1G76380, PUB43, AT1G76440, AT1G76450, AT1G76460, AT1G76465, AT1G76510, AT1G76600, LSM3B, ACR3, AT1G77060, AT1G77400, AT1G77480, TAPX, CCP2, PPK1, AT1G77770, AT1G77780,
AT1G78070, AT1G78180, AT1G09793, AT1G09797, GRF13, AT1G78265, AT1G09807, AT1G78310, AT1G78460, SPS1, SHB, AT1G78560, BEH4, CAMS1, HAC1, AT1G79010, SCI1, CYP79C1, AT1G79470, AT1G79485, GAPCP-1, AT1G09897, NADP-ME4, DTA4, GL2,
AT1G79950, CBSX4, AT1G80130, EMB2753, NHO1, AT1G80550, AT1G80555, IMD2, AT1G80630, AT1G80640, RAE1, SAR3, FDM5, AT1G80930, AT1G80940, AT1G80950, AT1G80960, MIR5642b, PDE345, AT2G01160, HB17, MLP329, MEE11, NUDT17, AT2G01755,
RR14, WOL, EMB975, AT2G04125, PQL3, AT2G01920, AT2G02060, AT2G02061, PP2-B10, AT2G02370, AT2G02660, PLPB, AT2G02765, APK2B, AT2G04335, AT2G03020, WRKY3, AT2G03350, CR88, AT2G04170, AT2G04230, AT2G04235, AT2G04378, AT2G04390, LpxB,
AT2G05120, AT2G05160, AT2G05294, AT2G04955, AT2G04965, AT2G05765, AT2G05786, AT2G05790, AT2G05812, AT2G05920, AT2G06025, AT2G07042, AT2G13550, AT2G13555, NAD-ME1, AT2G13660, AT2G13665, AGL44, AT2G14878, AT2G15280, TIC21, AT2G15320, AT2G15440, AT2G15695, AT2G15830,
AT2G15860, AT2G15950, AT2G15960, DRD1, ASE1, MYB7, PIP2;8, TRN1, DSK2, Kin3, AT2G17240, HSK, AT2G17500, EMB2763, IRE1A, AT2G06975, AT2G17525, AT2G07005, HMGB4, cPT1, NIP2, AT2G17787, VPS35A, AT2G17830, ERD7,
AT2G17845, AT2G18090, AT2G18200, AT2G18330, AT2G18780, AT2G18876, RALFL12, AT2G19130, AT2G19870, PIL5, CLASP, AT2G20250, PSAE-2, MUR3, AT2G20420, EXPB1, AT2G20830, PSB29, AT2G20940, AT2G20950, MCM10, SYTA, AT2G21230, BPC4, AT2G21260,
UFD1, SULA, AT2G21290, AT2G21340, AT2G21385, SK1, AT2G22088, UCP5, AT2G07840, AT2G22760, AT2G22820, AT2G07850, AT2G07860, AT2G07870, NRAMP3, AT2G23200, AT2G23370, CLF, AT2G23450, AT2G23650, AT2G24030, AT2G07975, AT2G07985, ALDH11A3, AT2G24370,
AT2G24380, AT2G24390, AT2G24395, AT2G24440, AT2G24550, AT2G24580, AT2G24625, ATCSLC08, AT2G08070, AT2G08075, AT2G25210, AT2G25530, AT2G25570, MEF8, AT2G25610, DBP1, AT2G25735, AT2G25737, PAPS2, AT2G25870, AT2G25990, BRIZ2, ER, AT2G26340, PEX10,
AT2G26355, RPN13, SPX2, AT2G08150, ABCG32, AT2G08205, NF-YB11, AT2G27480, AT2G08210, FRA8, AT2G28390, AT2G28400, BGAL8, AT2G28605, MIR5637, AT2G08280, AT2G28620, AT2G08290, AGL46, AT2G28725, AT2G28730, AT2G28870, PLL4, PK1B, EXPA6,
AT2G29065, ftsh3, AT2G08330, AT2G29170, AT2G29180, AT2G29360, SMO2-2, TUB7, ENOC, AT2G29620, AT2G29670, CTF2B, UGT71D1, PS2, AT2G30000, TBL45, AT2G30020, MAPKKK14, AT2G30100, UGT87A2, AT2G30310, AT2G08380, AT2G30380, TCL2, C4H,
CYP71A12, AT2G31100, AT2G31141, AT2G31150, AT2G31220, STH, RABA5d, AT2G31725, AT2G31790, AT2G31800, AT2G31810, RAD50, AT2G32170, AT2G32200, AT2G32315, AT2G32320, CB5-B, AT2G32760, GH9B8, ATP3, RLP26, AT2G33170, AT2G33350, AT2G33685, PP2CG1,
AT2G33830, FES1, AT2G33840, AT2G08645, AT2G08650, MEE18, AT2G34510, PTAC12, NF-YA4, MEE25, EDA3, KUP11, ARAD1, AT2G35250, AT2G35260, AT2G35290, EYA, AT2G35330, BRXL1, AT2G35605, FEI2, AT2G08750, AT2G35680, ACX5, AT2G08765,
AT2G08770, AT2G35744, AT2G35747, AT2G35830, AT2G36030, ABI5, AT2G36280, AT2G36410, AT2G36480, AT2G08805, ProT3, AT2G36600, SWC2, AT2G36792, GAMMA-TIP, MAT3, MEMB11, AT2G08845, TKI1, AT2G36970, AT2G36980, AT2G37290, RS2Z33, AT2G37362, AT2G08870,
AT2G37470, AT2G37480, SLT1, ACT1, RLK, AT2G37750, AKR4C8, AT2G37840, AT2G38000, AT2G38010, AT2G38090, AT2G38160, AT2G08940, CAX1, AT2G38465, LTP2, AT2G38630, PECT1, AT2G39170, LOJ, AT2G09025, AT2G39260, AT2G39270, AT2G39390, AT2G39400,
AT2G39415, AT2G39420, MTP11, RPL23AA, AT2G39540, PGGT-I, TAS1C, AT2G09060, AT2G09065, RNS2, AT2G39865, LHCB4.3, AT2G40113, TBL33, PYL6, LAC5, AT2G40430, AT2G40480, AT2G40620, AT2G40640, AT2G40650, AT2G40660, RR16, ATG18C, ERS1,
CAMBP25, AT2G09250, AT2G41312, AT2G41451, LIS, SFGH, GPDHC1, AT2G41550, TFIIB, AT2G09295, NTRC, AT2G09305, AT2G41710, AT2G41730, AT2G41790, AT2G09315, AT2G41905, PLDBETA1, AT2G42020, AT2G42220, AT2G42310, AT2G42365, AT2G42420, AT2G42450, AT2G42770,
AT2G42780, CSY3, MPK20, AT2G42900, AT2G42910, AT2G43030, AT2G43140, AT2G43560, AT2G43590, AT2G43700, OASB, AT2G43760, ITPK4, AT2G43990, AT2G44010, AT2G44290, AT2G44320, AT2G44400, AT2G44410, BGLU17, GH9B12, AT2G09535, AT2G44660, AT2G44730, AT2G44735,
ERF13, AT2G09585, AT2G09590, AT2G44920, AT2G44930, AT2G45023, AT2G45030, SPX3, CDS4, AFO, SAUR36, AT2G09605, AT2G45360, BEN1, LBD18, FLA8, AT2G45590, SAP18, AT2G45720, AT2G45750, AT2G45780, PMM, AT2G45820, DTA2, AT2G46150,
ABIL1, GBF3, AT2G46290, AT2G46300, AT2G46455, AT2G46460, AT2G09745, AT2G09755, PRR9, CCA1, AT2G46915, MIR408, GolS1, AT2G47370, AT2G47380, AT2G09895, AT2G47390, AT2G47410, CAO, AT2G09935, AT2G47560, AT2G47640, AT2G47870, AT2G48160, AT3G01340,
AT3G01345, AT3G01035, AT3G01475, CYP38, NAC044, CDC48C, GLCAK, BET10, TPLATE, AT3G01810, AT3G01850, AT3G01860, AT3G01960, AK3, AT3G02030, AT3G02100, AT3G01075, AT3G02120, AT3G01095, TMAC2, SP1L3, AT3G02500, RAD23C, STE1, AT3G02630,
AT3G02640, AT3G02645, CSLD3, AT3G03170, GSTF11, NAC045, AT3G03280, LCAT3, AT3G03320, AT3G03341, AT3G03350, SYP131, EDA30, SAUR29, AT3G03990, NAC047, AT3G04490, PR4, AT3G04855, AT3G04860, AT3G05280, AT3G01665, AT3G01675, EMB2016, RCI2A
